# negative regulation of quinolinate biosynthetic process

Organism: Macaca mulatta
Source: Gene Ontology annotations
Aspect: biological process
Evidence codes: IEA electronic annotation

Any process that stops, prevents or reduces the frequency, rate or extent of quinolinate biosynthetic process.

Genes annotated directly (1):
- ACMSD (aminocarboxymuconate semialdehyde decarboxylase): involved in, IEA

Identifier: GO:1904985
Synonyms: down regulation of quinolinate anabolism; down regulation of quinolinate biosynthesis; down regulation of quinolinate biosynthetic process; down regulation of quinolinate formation; down regulation of quinolinate synthesis; down-regulation of quinolinate anabolism
Parent terms: is a negative regulation of biosynthetic process; is a negative regulation of small molecule metabolic process; is a regulation of quinolinate biosynthetic process
Regulates: negatively regulates quinolinate biosynthetic process
